Compounds and their targets, Probes & Drugs
Organism: Homo sapiens

MK-287: PTAFR (biochemical pActivity 8.22)
A-85783.0: PTAFR (biochemical pActivity 8.42)
PD128914: PTAFR (biochemical pActivity 8.64)
Dersalazine: PTAFR (inhibitor)
SETIPAFANT: PTAFR (modulator)
ROCEPAFANT: PTAFR (modulator)
LEXIPAFANT: PTAFR (modulator; biochemical pActivity 9.42); GAG-POL (inhibitor)
WAY-344287: PTBP1 (biochemical pActivity 5.15); LMNA (biochemical pActivity 5.75); SMN1 (biochemical pActivity 4.6)
PD194080: PTD (inhibitor; covalent)
DS55980254: PTDSS1 (biochemical pActivity 6.7)
DS68591889: PTDSS1 (biochemical pActivity 6.8)
P6949: PTEN (inhibitor; biochemical pActivity 5.05)
PD008261: PTEN (substrate)
ZK118182: PTGDR (agonist; biochemical pActivity 7.3); PTGER1 (partial agonist; biochemical pActivity 7.1)
SQ-27986: PTGDR (agonist; biochemical pActivity 8.0)
BW 245C: PTGDR (agonist; biochemical pActivity 8.9); LMNA (biochemical pActivity 8.2); AMPC (biochemical pActivity 6.45)
L-644,698: PTGDR (agonist; biochemical pActivity 9.15)
ZK110841: PTGDR (agonist; biochemical pActivity 9.5); PTGER1 (partial agonist; biochemical pActivity 6.8)
ASAPIPRANT: PTGDR (antagonist; biochemical pActivity 6.62; drug target)
ONO-AE3-237: PTGDR (antagonist; biochemical pActivity 7.7)
BWA868C: PTGDR (antagonist; biochemical pActivity 8.8)
PD186592: PTGDR (biochemical pActivity 5.05); PTGDR2 (cellular pActivity 5.48)
RAMATROBAN: PTGDR (biochemical pActivity 5.21); TBXA2R (biochemical pActivity 7.28); PTGDR2 (cellular pActivity 8.26)
PD179886: PTGDR (biochemical pActivity 5.23); PTGDR2 (cellular pActivity 7.08)
PD179711: PTGDR (biochemical pActivity 5.32); PTGDR2 (cellular pActivity 5.29)
PD179899: PTGDR (biochemical pActivity 5.32); PTGDR2 (cellular pActivity 6.82)
PD119207: PTGDR (biochemical pActivity 5.35); PTGDR2 (cellular pActivity 7.12)
PGI2: PTGDR (biochemical pActivity 5.45)
SSTR5 antagonist 2 (hydrochloride): PTGDR (biochemical pActivity 5.52); KCNH2 (biochemical pActivity 4.35); SSTR5 (cellular pActivity 8.94)
PGD1: PTGDR (biochemical pActivity 6.28)
PGD2-methyl ester: PTGDR (biochemical pActivity 7.57)
S-5751: PTGDR (biochemical pActivity 9.2); TBXA2R (biochemical pActivity 7.02)
DIASTEREOMER 2: PTGDR (biochemical pActivity 9.24; cellular pActivity 8.05)
PF-00212062: PTGDR (cellular pActivity 5.92); PTGER4 (cellular pActivity 4.79); PTGER2 (antagonist; biochemical pActivity 8.49; cellular pActivity 9.2)
PD085976: PTGDR (cellular pActivity 6.68); PTGER4 (cellular pActivity 9.15)
PGD2-IN-1: PTGDR (cellular pActivity 9.52)
RS 93520: PTGDR (partial agonist; biochemical pActivity 7.5)
PD133340: PTGDR2
PD021301: PTGDR2 (agonist; biochemical pActivity 6.3)
PD021335: PTGDR2 (agonist; biochemical pActivity 7.3)
